# LACRT

Organism: Homo sapiens
Source: Enrichr library BioPlex 2017
Set type: proteins that physically interact with the named protein or belong to its complex
Resource: http://bioplex.hms.harvard.edu/

Genes (29):
- DDX31 (DEAD-box helicase 31)
- PCYOX1L (prenylcysteine oxidase 1 like)
- RNF114 (ring finger protein 114)
- EMC4 (ER membrane protein complex subunit 4)
- SLC25A10 (solute carrier family 25 member 10)
- PRAP1 (proline rich acidic protein 1)
- KATNA1 (katanin catalytic subunit A1)
- SELENON (selenoprotein N)
- HBM (hemoglobin subunit mu)
- ARSK (arylsulfatase family member K)
- SNX27 (sorting nexin 27)
- NEUROD1 (neuronal differentiation 1)
- SMAD3 (SMAD family member 3)
- POLL (DNA polymerase lambda)
- RSPO1 (R-spondin 1)
- PLXNA2 (plexin A2)
- ACOX1 (acyl-CoA oxidase 1)
- PCK2 (phosphoenolpyruvate carboxykinase 2, mitochondrial)
- KIAA0319L (KIAA0319 like)
- C22orf31 (chromosome 22 open reading frame 31)
- SLC2A6 (solute carrier family 2 member 6)
- KCNIP4 (potassium voltage-gated channel interacting protein 4)
- NDST2 (N-deacetylase and N-sulfotransferase 2)
- PPP1R3C (protein phosphatase 1 regulatory subunit 3C)
- TTLL9 (tubulin tyrosine ligase like 9)
- CCDC148 (coiled-coil domain containing 148)
- CASP5 (caspase 5)
- THUMPD2 (THUMP domain 2 tRNA and snRNA guanosine methyltransferase)
- FN3KRP (fructosamine 3 kinase related protein)
